ARID2 (AT-rich interaction domain 2) (part 2 of 7)
Homo sapiens, GTRD 20.06

Method: at least one ChIP-seq meta-cluster of the factor in the promoter, -1000 to +100 bp from the transcription start site

Bound genes, continued:
BSCL2, BSDC1, BSG, BSN, BSN-DT, BSPRY, BSX, BTAF1, BTBD1, BTBD10, BTBD19, BTBD2, BTBD3, BTBD6, BTBD7, BTBD8, BTBD9, BTD, BTF3, BTF3L4, BTG1, BTG2, BTG2-DT, BTG3, BTG3-AS1,
BTK, BTN2A1, BTN2A2, BTN2A3P, BTN3A1, BTN3A2, BTN3A3, BTNL12P, BTNL9, BTRC, BUB1, BUB1B, BUB3, BUD13, BUD13-DT, BUD23, BUD31, BX255925.1, BX284668.6, BX323046.1, BX539320.1, BYSL, BZW1, BZW1-AS1, BZW2,
C10orf143, C10orf88, C10orf88B, C10orf95-AS1, C11orf24, C11orf58, C11orf65, C11orf68, C11orf71, C11orf91, C11orf96, C11orf98, C12orf42, C12orf43, C12orf56, C12orf57, C12orf60, C12orf75, C12orf76, C13orf46, C14orf119, C14orf132, C14orf39, C14orf93, C15orf40,
C15orf61, C16orf46, C16orf86, C16orf95, C16orf95-DT, C17orf100, C17orf107, C17orf113, C17orf114, C17orf58, C17orf67, C17orf75, C18orf32, C18orf54, C19orf12, C19orf25, C19orf33, C19orf38, C19orf44, C19orf47, C19orf48P, C19orf53, C19orf73, C19orf81, C1D,
C1GALT1, C1GALT1C1, C1GALT1C1L, C1orf105, C1orf122, C1orf159, C1orf162, C1orf167, C1orf174, C1orf198, C1orf21, C1orf21-DT, C1orf216, C1orf220, C1orf35, C1orf50, C1orf52, C1orf53, C1orf54, C1orf56, C1orf74, C1QBP, C1QL1, C1QL2, C1QL4,
C1QTNF1, C1QTNF1-AS1, C1QTNF12, C1QTNF6, C1R, C1RL, C1RL-AS1, C1S, C2, C20orf144, C20orf204, C20orf96, C21orf58, C21orf91, C22orf23, C22orf39, C22orf46P, C2CD2, C2CD2L, C2CD3, C2CD4A, C2CD5, C2orf15, C2orf42, C2orf68,
C2orf69, C2orf69P1, C2orf69P4, C2orf72, C2orf76, C2orf92, C3, C3orf18, C3orf38, C3orf52, C3orf62, C3orf70, C3orf80, C4BPB, C4orf33, C4orf36, C4orf46, C5AR1, C5AR2, C5orf15, C5orf22, C5orf24, C5orf34, C5orf47, C5orf63,
C6orf118, C6orf120, C6orf136, C6orf141, C6orf47, C6orf52, C6orf62, C7orf57, C8G, C8orf33, C8orf34, C8orf34-AS1, C8orf44, C8orf58, C8orf76, C8orf82, C8orf88, C9, C9orf163, C9orf40, C9orf43, C9orf72, C9orf78, C9orf85, CA10,
CA11, CA12, CA13, CA14, CA15P1, CA2, CA5A, CA5BP1, CA8, CA9, CAAP1, CAB39, CAB39L, CABCOCO1, CABIN1, CABLES1, CABLES2, CABP1, CABP1-DT, CABP7, CABP7-DT, CABYR, CACFD1, CACHD1, CACNA1B,
CACNA1D, CACNA1E, CACNA1G, CACNA1G-AS1, CACNA1H, CACNA2D2, CACNA2D3, CACNA2D4, CACNB1, CACNB2, CACNB3, CACNB4, CACNG2, CACNG4, CACNG5, CACNG6, CACTIN, CACTIN-AS1, CACUL1, CACYBP, CAD, CADM1, CADM2, CADM4, CADPS,
CADPS2, CAGE1, CALB1, CALB2, CALCB, CALCOCO1, CALCOCO2, CALCRL, CALD1, CALHM3, CALM1, CALM2, CALM3, CALML4, CALML6, CALN1, CALR, CALR3, CALU, CALY, CAMK1, CAMK1D, CAMK1G, CAMK2B, CAMK2D,
CAMK2G, CAMK2N1, CAMK2N2, CAMK4, CAMKK1, CAMKK2, CAMKMT, CAMKV, CAMLG, CAMSAP1, CAMSAP2, CAMSAP3, CAMTA1, CAMTA2, CAND1, CAND2, CANT1, CANX, CAP1, CAP1P2, CAP2, CAPG, CAPN1, CAPN1-AS1, CAPN10,
CAPN10-DT, CAPN12, CAPN14, CAPN15, CAPN2, CAPN3, CAPN5, CAPN7, CAPN8, CAPNS1, CAPRIN1, CAPRIN2, CAPS, CAPS2, CAPZA1, CAPZA2, CAPZB, CARD10, CARD19, CARD8, CARD9, CARF, CARHSP1, CARHSP1-DT, CARM1,
CARMIL1, CARMIL2, CARMIL3, CARNMT1, CARS1, CARS2, CARTPT, CASC11, CASC2, CASC3, CASC9, CASD1, CASK, CASKIN1, CASKIN2, CASP10, CASP2, CASP3, CASP4, CASP6, CASP7, CASP8, CASP8AP2, CASP9, CAST,
CASTOR1, CASTOR2, CASTOR3P, CASZ1, CAT, CATIP, CATSPER2P1, CATSPERD, CATSPERE, CATSPERG, CATSPERH, CATSPERQ, CAV1, CAV2, CAV2-DT, CAVIN1, CBARP, CBFA2T2, CBFA2T3, CBFB, CBL, CBLB, CBLL1, CBLL1-AS1, CBLN1,
CBLN2, CBLN3, CBR1, CBR3-AS1, CBR4, CBX1, CBX2, CBX3, CBX3P2, CBX4, CBX5, CBX6, CBX7, CBX8, CBY1, CC2D1A, CC2D1B, CC2D2A, CC2D2B, CCAR1, CCAR2, CCBE1, CCDC102A, CCDC102B, CCDC106,
CCDC107, CCDC110, CCDC112, CCDC117, CCDC12, CCDC120, CCDC121, CCDC122, CCDC124, CCDC125, CCDC126, CCDC127, CCDC13, CCDC134, CCDC136, CCDC137, CCDC138, CCDC14, CCDC142, CCDC144A, CCDC144CP, CCDC144NL, CCDC146, CCDC148, CCDC149,
CCDC15, CCDC150, CCDC154, CCDC157, CCDC159, CCDC160, CCDC163, CCDC167, CCDC169, CCDC169-SOHLH2, CCDC170, CCDC171, CCDC174, CCDC175, CCDC178, CCDC18, CCDC181, CCDC183, CCDC183-AS1, CCDC184, CCDC186, CCDC188, CCDC191, CCDC192, CCDC194,
CCDC22, CCDC24, CCDC25, CCDC27, CCDC28A, CCDC28A-AS1, CCDC28B, CCDC3, CCDC30, CCDC32, CCDC34, CCDC38, CCDC39-AS1, CCDC40, CCDC42, CCDC43, CCDC47, CCDC50, CCDC51, CCDC57, CCDC59, CCDC6, CCDC61, CCDC62, CCDC63,
CCDC66, CCDC69, CCDC7, CCDC71, CCDC71L, CCDC74A, CCDC74B, CCDC77, CCDC78, CCDC8, CCDC80, CCDC82, CCDC83, CCDC85A, CCDC85B, CCDC85C, CCDC86, CCDC86P2, CCDC87, CCDC88A, CCDC88B, CCDC88C, CCDC88C-DT, CCDC89, CCDC9,
CCDC90B, CCDC91, CCDC92, CCDC92B, CCDC93, CCDC97, CCDC9B, CCHCR1, CCK, CCKBR, CCL2, CCL20, CCL24, CCL26, CCL27, CCM2, CCM2L, CCN1, CCN2, CCN3, CCN5, CCNA1, CCNA2, CCNB1, CCNB1IP1,
CCNB2, CCNB3, CCNC, CCND1, CCND2, CCND3, CCNDBP1, CCNE1, CCNE2, CCNF, CCNG1, CCNG2, CCNH, CCNI, CCNJ, CCNJL, CCNK, CCNL1, CCNL2, CCNO, CCNO-DT, CCNP, CCNQ, CCNT1, CCNT2,
CCNY, CCNYL1, CCNYL2, CCNYL7, CCP110, CCPG1, CCR10, CCR3, CCS, CCSAP, CCSER1, CCSER2, CCT2, CCT3, CCT4, CCT5, CCT6A, CCT6B, CCT6P1, CCT6P3, CCT7, CCT8, CCZ1, CCZ1B, CCZ1P1,
CD101-AS1, CD109, CD151, CD164, CD200, CD22, CD24, CD248, CD27-AS1, CD274, CD276, CD2AP, CD2BP2, CD302, CD320, CD34, CD37, CD44, CD46, CD47, CD55, CD58, CD59, CD63, CD63-AS1,
CD68, CD70, CD72, CD79A, CD81, CD81-AS1, CD82, CD83, CD8A, CD9, CD99, CD99L2, CD99P1, CDADC1, CDAN1, CDC123, CDC14A, CDC14B, CDC16, CDC20, CDC20-DT, CDC20B, CDC23, CDC25A, CDC25B,
CDC25C, CDC26, CDC27, CDC34, CDC37, CDC37L1, CDC37L1-DT, CDC40, CDC42, CDC42BPA, CDC42BPB, CDC42BPG, CDC42EP1, CDC42EP2, CDC42EP3, CDC42EP4, CDC42EP5, CDC42SE1, CDC42SE2, CDC45, CDC50A, CDC5L, CDC6, CDC7, CDC73,
CDCA2, CDCA3, CDCA4, CDCA5, CDCA7, CDCA7L, CDCA8, CDCP1, CDH11, CDH13, CDH13-AS2, CDH18, CDH2, CDH22, CDH23, CDH24, CDH26, CDH5, CDH7, CDH8, CDHR2, CDHR3, CDHR5, CDIN1, CDIP1,
CDIPT, CDIPTOSP, CDK1, CDK10, CDK11A, CDK11B, CDK12, CDK13, CDK14, CDK15, CDK16, CDK17, CDK19, CDK2, CDK20, CDK2AP1, CDK2AP2, CDK4, CDK5, CDK5R1, CDK5R2, CDK5RAP1, CDK5RAP2, CDK5RAP3, CDK6,
CDK6-AS1, CDK7, CDK8, CDK9, CDKAL1, CDKL1, CDKL3, CDKL5, CDKN1A, CDKN1B, CDKN1C, CDKN2A, CDKN2AIP, CDKN2B, CDKN2B-AS1, CDKN2C, CDKN2D, CDKN3, CDNF, CDO1, CDON, CDPF1, CDR2, CDR2-DT, CDR2L,
CDRT15P3, CDS1, CDS2, CDT1, CDV3, CDYL, CDYL-AS1, CDYL2, CEACAM1, CEACAM16-AS1, CEACAM19, CEBPA, CEBPA-DT, CEBPB, CEBPB-AS1, CEBPG, CEBPZ, CEBPZOS, CECR2, CEL, CELF1, CELF2, CELF3, CELF4, CELF5,
CELF6, CELSR1, CELSR2, CELSR3, CEMIP, CEMIP2, CEMP1, CENATAC, CEND1, CENPA, CENPB, CENPBD1P, CENPC, CENPE, CENPF, CENPH, CENPI, CENPK, CENPL, CENPM, CENPN, CENPO, CENPP, CENPQ, CENPS,
CENPS-CORT, CENPT, CENPU, CENPV, CENPVL3, CENPW, CENPX, CEP104, CEP112, CEP120, CEP126, CEP128, CEP131, CEP135, CEP15, CEP152, CEP162, CEP164, CEP170, CEP170B, CEP19, CEP192, CEP20, CEP250, CEP290,
CEP295, CEP350, CEP41, CEP43, CEP44, CEP55, CEP57, CEP57L1, CEP63, CEP68, CEP70, CEP72, CEP76, CEP78, CEP83, CEP83-DT, CEP85, CEP89, CEP95, CEP97, CEPT1, CERCAM, CERK, CEROX1, CERS1,
CERS2, CERS4, CERS5, CERS6, CERT1, CES1, CES2, CES3, CETN2, CETN3, CETN3-AS1, CFAP119, CFAP126, CFAP141, CFAP157, CFAP184, CFAP20, CFAP206, CFAP20DC, CFAP20DC-AS1, CFAP210, CFAP221, CFAP263, CFAP276, CFAP298,
CFAP298-TCP10L, CFAP299, CFAP36, CFAP410, CFAP418, CFAP418-AS1, CFAP43, CFAP45, CFAP46, CFAP52, CFAP53, CFAP54, CFAP57, CFAP58, CFAP58-DT, CFAP61, CFAP65-AS1, CFAP68, CFAP69, CFAP70, CFAP73, CFAP74, CFAP91, CFAP92, CFAP96,
CFAP97, CFAP99, CFB, CFDP1, CFL1, CFL1P1, CFL2, CFLAR, CGB7, CGGBP1, CGN, CGNL1, CGREF1, CGRRF1, CHAC1, CHAC2, CHADL, CHAF1A, CHAF1B, CHAMP1, CHCHD1, CHCHD10, CHCHD2, CHCHD3, CHCHD4,
CHCHD5, CHCHD6, CHCHD7, CHCT1, CHD1, CHD1L, CHD2, CHD3, CHD4, CHD5, CHD6, CHD7, CHD8, CHD9, CHDH, CHEK1, CHEK2, CHERP, CHFR, CHGA, CHGB, CHI3L2, CHIC1, CHIC2, CHID1,
CHILL1, CHIT1, CHKA, CHKB, CHKB-CPT1B, CHKB-DT, CHLSN, CHM, CHML, CHMP1A, CHMP1B, CHMP1B2P, CHMP2A, CHMP2B, CHMP3, CHMP4A, CHMP4B, CHMP5, CHMP6, CHMP7, CHN1, CHN2, CHODL, CHORDC1, CHP1,
CHPF, CHPF2, CHPT1, CHRAC1, CHRD, CHRDL1, CHRDL2, CHRM3, CHRNA3, CHRNA4, CHRNA5, CHRNA7, CHRNB2, CHRNE, CHRNG, CHROMR, CHST1, CHST10, CHST11, CHST12, CHST13, CHST14, CHST15, CHST2, CHST3,
CHST7, CHST8, CHSY1, CHSY3, CHTF18, CHTF8, CHTOP, CHUK, CHURC1, CHURC1-FNTB, CIAO1, CIAO2A, CIAO2B, CIAO3, CIAPIN1, CIB1, CIB2, CIB4, CIBAR1, CIBAR1-DT, CIC, CIDEB, CIDECP1, CIITA, CILK1,
CILP2, CIMAP1A, CIMAP1B, CIMAP1C, CIMAP3, CIMIP2B, CIMIP5, CIMIP6, CINP, CIP2A, CIPC, CIRBP, CIRBP-AS1, CIRSR, CISD1, CISD2, CISD3, CISH, CISTR, CIT, CITED1, CITED2, CITED4, CIZ1, CKAP2,
CKAP2-DT, CKAP2L, CKAP4, CKAP5, CKB, CKLF, CKLF-CMTM1, CKMT2-AS1, CKS1B, CKS2, CLASP1, CLASP2, CLASRP, CLBA1, CLCC1, CLCF1, CLCN2, CLCN3, CLCN4, CLCN5, CLCN6, CLCN7, CLDN1, CLDN12, CLDN14-AS1,
CLDN15, CLDN16, CLDN23, CLDN24, CLDN4, CLDN6, CLDN7, CLDND1, CLDND1-AS1, CLDND2, CLEC16A, CLEC4OP, CLGN, CLHC1, CLIC1, CLIC4, CLIC5, CLINT1, CLIP1, CLIP2, CLIP3, CLIP4, CLK1, CLK2, CLK3,
CLK4, CLMAT3, CLMB, CLMN, CLN3, CLN5, CLN6, CLN8, CLN8-AS1, CLNK, CLNS1A, CLOCK, CLP1, CLPB, CLPP, CLPTM1, CLPTM1L, CLPX, CLSPN, CLSTN1, CLSTN2, CLSTN3, CLTA, CLTB, CLTC,
CLTCL1, CLU, CLUH, CLUHP3, CLUL1, CLVS2, CLYBL, CMAHP, CMAS, CMBL, CMC1, CMC2, CMC4, CMIP, CMKLR1, CMKLR2, CMPK1, CMPK2, CMTM3, CMTM4, CMTM6, CMTM7, CMTM8, CMTR1, CMTR2,
CNBD2, CNBP, CNDP2, CNEP1R1, CNGA1, CNGA4, CNGB1, CNIH1, CNIH2, CNIH3, CNIH3-AS2, CNIH4, CNKSR1, CNKSR3, CNN2, CNN3, CNNM2, CNNM3, CNNM4, CNOT1, CNOT10, CNOT11, CNOT12, CNOT2, CNOT3,
CNOT4, CNOT6, CNOT6L, CNOT7, CNOT8, CNOT9, CNP, CNPPD1, CNPY2, CNPY3, CNPY4, CNR1, CNRIP1, CNST, CNTD1, CNTFR, CNTLN, CNTN2, CNTN4, CNTN5, CNTNAP1, CNTNAP2, CNTNAP3, CNTNAP3B, CNTNAP5,
CNTNAP5-DT, CNTRL, CNTROB, COA1, COA3, COA4, COA5, COA6, COA6-AS1, COA7, COA8, COASY, COBL, COBLL1, COCH, COG1, COG2, COG3, COG4, COG5, COG6, COG7, COG8, COIL, COL11A1,
COL11A2, COL12A1, COL13A1, COL15A1, COL16A1, COL17A1, COL18A1, COL19A1, COL1A1, COL1A2, COL23A1, COL25A1, COL25A1-DT, COL26A1, COL27A1, COL2A1, COL3A1, COL4A1, COL4A2, COL4A3, COL4A4, COL4A5, COL4A6, COL5A1, COL5A3,
COL6A1, COL6A2, COL6A4P1, COL8A1, COL9A2, COL9A3, COLEC11, COLEC12, COLGALT1, COLGALT2, COMMD1, COMMD10, COMMD2, COMMD3, COMMD3-BMI1, COMMD4, COMMD5, COMMD6, COMMD7, COMMD8, COMMD9, COMT, COMTD1, COP1, COPA,
COPB1, COPB2, COPB2-DT, COPE, COPG1, COPG2, COPRS, COPS2, COPS3, COPS4, COPS5, COPS6, COPS7A, COPS7B, COPS8, COPS8-DT, COPS9, COPZ1, COQ10A, COQ10B, COQ2, COQ3, COQ4, COQ5, COQ6,
COQ7, COQ7-DT, COQ8A, COQ8B, COQ9, CORIN, CORO1A, CORO1B, CORO1C, CORO2A, CORO2B, CORO6, CORO7, CORO7-PAM16, COSMOC, COTL1, COX10, COX10-DT, COX11, COX14, COX15, COX16, COX17, COX18, COX19,
COX20, COX4I1, COX5A, COX5B, COX6A1, COX6B1, COX6B2, COX6C, COX6CP7, COX7A1, COX7A2, COX7A2L, COX7B, COX7C, COX8A, COX8CP1, COXFA4, COXFA4L2, COXFA4L3, CP, CPA4, CPAMD8, CPAP, CPB2, CPB2-AS1,
CPD, CPE, CPEB1, CPEB1-AS1, CPEB2, CPEB2-DT, CPEB3, CPEB4, CPLANE1, CPLANE2, CPLX1, CPLX2, CPLX3, CPM, CPNE1, CPNE2, CPNE3, CPNE4, CPNE5, CPNE7, CPNE8, CPPED1, CPQ, CPS1, CPSF1,
CPSF2, CPSF3, CPSF4, CPSF4L, CPSF6, CPSF7, CPT1A, CPT1B, CPT1C, CPT2, CPTP, CPVL, CR2, CR559946.1, CRABP2, CRACD, CRACDL, CRACR2A, CRACR2B, CRADD, CRAMP1, CRAT, CRB2, CRBN, CRCP,
CREB1, CREB3, CREB3L1, CREB3L2, CREB3L4, CREB5, CREBBP, CREBL2, CREBRF, CREBZF, CREG1, CREG2, CRELD1, CRELD2, CREM, CRHR1, CRHR2, CRIM1, CRIM1-DT, CRIP1, CRIP2, CRIPT, CRISPLD1, CRISPLD2, CRK,
CRKL, CRLF1, CRLF3, CRLS1, CRMP1, CRNKL1, CROCC, CROCCP2, CROCCP3, CROT, CRPPA, CRTAP, CRTC1, CRTC2, CRTC3, CRTC3-AS1, CRY1, CRY2, CRYAB, CRYBA1, CRYBA2, CRYBB2, CRYBB2P1, CRYBG1, CRYBG2,
CRYBG3, CRYGEP, CRYGS, CRYL1, CRYM, CRYZ, CRYZL1, CRYZL2P, CRYZL2P-SEC16B, CS, CSAD, CSDC2, CSDE1, CSE1L, CSE1L-DT, CSF1, CSGALNACT1, CSGALNACT2, CSGALNACT2-DT, CSHL1, CSK, CSKMT, CSMD1, CSNK1A1, CSNK1D,
CSNK1E, CSNK1G1, CSNK1G2, CSNK1G3, CSNK2A1, CSNK2A2, CSNK2B, CSPG4, CSPG5, CSPP1, CSRNP1, CSRNP2, CSRP1, CSRP1-AS1, CSRP2, CST3, CST5, CSTB, CSTF1, CSTF2, CSTF2T, CSTF3, CSTF3-DT, CSTPP1, CT62,
CT66, CT69, CT75, CTBP1, CTBP1-AS, CTBP1-DT, CTBP2, CTBS, CTC1, CTCF, CTCFL, CTDNEP1, CTDP1, CTDP1-DT, CTDSP1, CTDSP2, CTDSPL, CTDSPL2, CTF1, CTH, CTHRC1, CTIF, CTNNA1, CTNNA1-AS1, CTNNA2,
CTNNAL1, CTNNB1, CTNNBIP1, CTNNBIP1-AS1, CTNNBL1, CTNND1, CTNND2, CTNS, CTPS1, CTPS2, CTR9, CTRB2, CTRC, CTRL, CTSA, CTSB, CTSC, CTSD, CTSH, CTSK, CTSL, CTSO, CTSV, CTTN, CTTNBP2,
CTTNBP2NL, CTU1, CTU2, CTXN1, CTXN2, CTXND1, CUEDC1, CUEDC2, CUL1, CUL2, CUL3, CUL4A, CUL4B, CUL5, CUL7, CUL9, CUTA, CUTALP, CUTC, CUX1, CWC15, CWC22, CWC25, CWC27, CWF19L1,
CWF19L2, CX3CL1, CXADR, CXCL12, CXCL16, CXCL2, CXCL3, CXCR4, CXorf38, CXorf58, CXXC1, CXXC5, CXXC5-AS1, CYB561, CYB561A3, CYB561D1, CYB561D2, CYB5A, CYB5B, CYB5D1, CYB5D2, CYB5R1, CYB5R2, CYB5R3, CYB5R4,
CYB5R5, CYBA, CYBC1, CYBRD1, CYC1, CYCS, CYFIP1, CYFIP2, CYGB, CYKILR, CYLD, CYP1A1, CYP1B1, CYP1B1-AS1, CYP20A1, CYP24A1, CYP26A1, CYP26B1, CYP27A1, CYP27B1, CYP27C1, CYP2D6, CYP2E1, CYP2J2, CYP2R1,
CYP2T1P, CYP2U1, CYP2W1, CYP39A1, CYP3A43, CYP46A1, CYP4A11, CYP4B1, CYP4F22, CYP4V2, CYP51A1, CYP51A1-AS1, CYP7B1, CYREN, CYRIA, CYRIB, CYS1, CYSRT1, CYSTM1, CYTH1, CYTH2, CYTH3, CYTOR, CYYR1-AS1, CZIB,
CZIB-DT, D2HGDH, DAAM1, DAAM2, DAB1, DAB2, DAB2IP, DACH1, DACH2, DACT1, DACT3, DACT3-AS1, DAD1, DAG1, DAGLA, DAGLB, DALRD3, DANCR, DANT2, DAP, DAP-DT, DAP3, DAPK1, DAPK2, DAPK3,
DARS1, DARS1-AS1, DARS2, DAW1, DAXX, DAZAP1, DAZAP2, DBF4, DBF4B, DBI, DBIL5P, DBN1, DBNDD1, DBNDD2, DBNL, DBP, DBR1, DBT, DBX2, DCAF1, DCAF10, DCAF11, DCAF12, DCAF12L2, DCAF13,
DCAF15, DCAF16, DCAF17, DCAF4, DCAF5, DCAF6, DCAF7, DCAF8, DCAF8-DT, DCAKD, DCBLD1, DCBLD2, DCDC1, DCDC2, DCDC2C, DCHS2, DCK, DCLK1, DCLK2, DCLK3, DCLRE1A, DCLRE1B, DCLRE1C, DCN, DCP1A,
DCP1B, DCP2, DCPH1, DCTD, DCTN1, DCTN2, DCTN3, DCTN4, DCTN5, DCTN6, DCTN6-DT, DCTPP1, DCUN1D1, DCUN1D2, DCUN1D3, DCUN1D4, DCUN1D5, DCXR, DCXR-DT, DDA1, DDAH1, DDAH2, DDB1, DDB2, DDHD1,
DDHD1-DT, DDHD2, DDI2, DDIAS, DDIT3, DDIT4, DDIT4-AS1, DDN, DDN-AS1, DDOST, DDR1, DDR2, DDRGK1, DDX1, DDX10, DDX11, DDX11-AS1, DDX11L10, DDX11L5, DDX17, DDX18, DDX19A, DDX19A-DT, DDX19B, DDX21,
DDX23, DDX24, DDX25, DDX27, DDX28, DDX31, DDX39A, DDX39B, DDX39B-AS1, DDX3X, DDX41, DDX42, DDX46, DDX47, DDX49, DDX5, DDX50, DDX51, DDX52, DDX54, DDX55, DDX56, DDX59, DDX59-AS1, DDX6,
DDX60, DDX60L, DEAF1, DECR1, DECR2, DEDD, DEDD2, DEF6, DEF8, DEFB121, DEGS1, DEGS2, DEK, DELE1, DEMA1, DENND10, DENND11, DENND1A, DENND1B, DENND1C, DENND2A, DENND2B, DENND2C, DENND3, DENND3-AS1,
DENND4A, DENND4B, DENND4C, DENND5A, DENND5B, DENND5B-AS1, DENND6A, DENND6A-DT, DENND6B, DENR, DEPDC1, DEPDC1-AS1, DEPDC1B, DEPDC4, DEPDC5, DEPDC7, DEPP1, DEPTOR, DERA, DERL1, DERL2, DESI1, DESI2, DET1, DEUP1,
DEXI, DFFA, DFFB, DGAT1, DGAT2, DGAT2-DT, DGCR2, DGCR5-1, DGCR6L, DGCR8, DGKA, DGKD, DGKE, DGKG, DGKH, DGKI, DGKK, DGKQ, DGKZ, DGLUCY, DGUOK, DHCR24, DHCR7, DHCR7-DT, DHDDS,
DHDH, DHFR, DHFR2, DHH-AS1, DHODH, DHPS, DHRS1, DHRS11, DHRS12, DHRS13, DHRS2, DHRS3, DHRS4, DHRS4-AS1, DHRS4L1, DHRS4L2, DHRS7, DHRS7B, DHTKD1, DHX15, DHX16, DHX29, DHX30, DHX32, DHX33,
DHX34, DHX35, DHX36, DHX37, DHX38, DHX40, DHX57, DHX58, DHX8, DHX9, DIABLO, DIAPH1, DIAPH1-AS1, DIAPH2, DIAPH3, DICER1, DICER1-AS1, DIDO1, DIMT1, DIO3, DIO3OS, DIP2A, DIP2B, DIP2C, DIP2C-AS1,
DIPK1A, DIPK1B, DIPK1C, DIPK2A, DIRAS1, DIRAS2, DIRC3, DIS3, DIS3L, DIS3L-AS1, DIS3L2, DISC1, DISP1, DISP2, DISP3, DIXDC1, DKC1, DKFZP434A062, DKK1, DKK2-AS2, DKK3, DKKL1, DLAT, DLC1, DLD,
DLEC1, DLEU2, DLG1, DLG1-AS1, DLG2, DLG3, DLG4, DLG5, DLGAP1, DLGAP1-AS6, DLGAP2, DLGAP3, DLGAP4, DLGAP4-AS1, DLGAP5, DLK1, DLK2, DLL1, DLL4, DLST, DLX1, DLX2, DLX2-DT, DLX3, DLX4,
DLX6, DMAC2, DMAC2L, DMAP1, DMC1, DMD, DMGDH, DMKN, DMPK, DMRT2, DMRT3, DMRTA1, DMTF1, DMTF1-AS1, DMTN, DMWD, DMXL1, DMXL2, DNA2, DNAAF1, DNAAF10, DNAAF11, DNAAF19, DNAAF3, DNAAF3-AS1,
DNAAF4, DNAAF4-CCPG1, DNAAF5, DNAAF8, DNAAF9, DNAH10, DNAH11, DNAH14, DNAH17, DNAH2, DNAH6, DNAH7, DNAH9, DNAI1, DNAI3, DNAI4, DNAI7, DNAJA1, DNAJA2, DNAJA2-DT, DNAJA3, DNAJB1, DNAJB11, DNAJB12, DNAJB14,
DNAJB2, DNAJB4, DNAJB5, DNAJB5-DT, DNAJB6, DNAJB9, DNAJC1, DNAJC10, DNAJC11, DNAJC13, DNAJC14, DNAJC16, DNAJC17, DNAJC18, DNAJC19, DNAJC2, DNAJC21, DNAJC22, DNAJC24, DNAJC25, DNAJC25-GNG10, DNAJC27, DNAJC27-AS1, DNAJC28, DNAJC3,
DNAJC3-DT, DNAJC30, DNAJC4, DNAJC5, DNAJC5B, DNAJC6, DNAJC7, DNAJC8, DNAJC9, DNAJC9-AS1, DNAL1, DNAL4, DNASE1, DNASE1L1, DNASE1L2, DNASE2, DND1, DNER, DNHD1, DNLZ, DNM1, DNM1L, DNM1P46, DNM2, DNM3,
DNMBP, DNMT1, DNMT3A, DNMT3B, DNPEP, DNPEP-AS1, DNTTIP1, DNTTIP2, DOC2A, DOCK1, DOCK10, DOCK11, DOCK3, DOCK4, DOCK5, DOCK6, DOCK7, DOCK7-DT, DOCK8, DOCK9, DOHH, DOK1, DOK3, DOK4, DOK5,
DOK6, DOK7, DOLK, DOLPP1, DONSON, DOP1A, DOP1B, DORIP1, DOT1L, DPAGT1, DPCD, DPF1, DPF2, DPF3, DPH1, DPH2, DPH3, DPH5, DPH5-DT, DPH6, DPH6-DT, DPH7, DPM1, DPM2, DPM3,
DPP3, DPP4, DPP8, DPP9, DPY19L1, DPY19L2, DPY19L2P1, DPY19L2P3, DPY19L2P4, DPY19L3, DPY19L3-DT, DPY19L4, DPY30, DPYD, DPYSL2, DPYSL3, DPYSL4, DQX1, DR1, DRAM1, DRAM2, DRAP1, DRC1, DRC10, DRC11L,
DRC12, DRC3, DRC4, DRC5, DRC7, DRC8, DRC9, DRD1, DRD2, DRD3, DRD4, DRG1, DRG2, DROSHA, DSCAM-AS1, DSCAML1, DSCC1, DSCR9, DSE, DSEL-AS1, DSG2, DSN1, DSP, DSP-AS1, DST,
DSTN, DSTYK, DTD1, DTD2, DTL, DTNA, DTNB, DTNBP1, DTWD1, DTWD2, DTX2, DTX3, DTX3L, DTX4, DTYMK, DUBR, DUS1L, DUS2, DUS3L, DUS4L, DUSP1, DUSP10, DUSP11, DUSP12, DUSP14,
DUSP15, DUSP16, DUSP18, DUSP19, DUSP2, DUSP22, DUSP23, DUSP28, DUSP29, DUSP3, DUSP4, DUSP5, DUSP6, DUSP7, DUSP8, DUSP9, DUT, DUT-AS1, DUXAP8, DUXAP9, DVL1, DVL2, DVL3, DXO, DYM,
DYNC1H1, DYNC1I1, DYNC1I2, DYNC1LI1, DYNC1LI2, DYNC1LI2-DT, DYNC2H1, DYNC2I1, DYNC2I2, DYNC2LI1, DYNLL1, DYNLL2, DYNLL2-DT, DYNLRB1, DYNLRB2, DYNLT1, DYNLT2, DYNLT2B, DYNLT3, DYRK1A, DYRK1B, DYRK2, DYRK3, DYRK3-AS1, DYRK4,
DZANK1, DZIP1, DZIP1L, DZIP3, E2F1, E2F2, E2F3, E2F4, E2F5, E2F6, E2F7, E2F8, E4F1, EAF1, EAF2, EAPP, EARS2, EBAG9, EBF1, EBF2, EBF3, EBF4, EBI3, EBLN3P, EBNA1BP2,
EBP, EBPL, ECD, ECE1, ECE2, ECEL1, ECH1, ECHDC1, ECHDC2, ECHS1, ECI1, ECI1-AS1, ECI2, ECI2-DT, ECM1, ECPAS, ECSIT, ECT2, EDA, EDA2R, EDARADD, EDC3, EDC4, EDEM1, EDEM2,
EDEM3, EDF1, EDIL3, EDIL3-DT, EDN1, EDN3, EDRF1, EDRF1-DT, EEA1, EED, EEF1A1, EEF1A1P23, EEF1A1P25, EEF1A1P4, EEF1A2, EEF1AKMT1, EEF1AKMT2, EEF1AKMT3, EEF1B2, EEF1D, EEF1E1, EEF1G, EEF1GP7, EEF2, EEF2K,
EEF2KMT, EEFSEC, EEIG1, EEIG2, EEPD1, EFCAB10, EFCAB11, EFCAB12, EFCAB13, EFCAB14, EFCAB14-AS1, EFCAB5, EFCAB6, EFCAB6-DT, EFCAB7, EFCAB8, EFCC1, EFEMP1, EFEMP2, EFHB, EFHC1, EFHD1, EFHD2, EFL1, EFNA1,
EFNA2, EFNA3, EFNA4, EFNA4-EFNA3, EFNA5, EFNB1, EFNB2, EFNB3, EFR3A, EFR3B, EFTUD2, EGFL7, EGFL8, EGFR, EGLN1, EGLN2, EGLN3, EGR1, EGR2, EGR3, EGR4, EHBP1, EHBP1L1, EHD1, EHD2,
EHD3, EHD4, EHF, EHHADH, EHMT1, EHMT2, EI24, EID1, EID2B, EID3, EIF1, EIF1AD, EIF1AX, EIF1B, EIF2A, EIF2AK1, EIF2AK2, EIF2AK3, EIF2AK3-DT, EIF2AK4, EIF2B1, EIF2B2, EIF2B3, EIF2B4, EIF2B5,
EIF2D, EIF2S1, EIF2S2, EIF2S3, EIF3A, EIF3B, EIF3D, EIF3E, EIF3F, EIF3G, EIF3H, EIF3I, EIF3J, EIF3J-DT, EIF3K, EIF3L, EIF3M, EIF4A1, EIF4A2, EIF4A3, EIF4B, EIF4E, EIF4E1B, EIF4E2, EIF4E3,
EIF4EBP1, EIF4EBP2, EIF4EBP3, EIF4ENIF1, EIF4G1, EIF4G2, EIF4G3, EIF4H, EIF5, EIF5A, EIF5A2, EIF5B, EIF6, EIPR1, ELAC1, ELAC2, ELANE, ELAPOR1, ELAPOR2, ELAVL1, ELAVL2, ELAVL3, ELAVL4, ELF1, ELF2,
ELF3, ELF4, ELFN2, ELK1, ELK3, ELK4, ELL, ELL2, ELL3, ELMO1, ELMO2, ELMO3, ELMOD1, ELMOD2, ELMOD3, ELN, ELOA, ELOA-AS1, ELOB, ELOBP4, ELOC, ELOF1, ELOVL1, ELOVL2, ELOVL2-AS1,
ELOVL3, ELOVL4, ELOVL5, ELOVL6, ELOVL7, ELP1, ELP2, ELP3, ELP4, ELP5, ELP6, EMB, EMBP1, EMC1, EMC1-AS1, EMC10, EMC2, EMC3, EMC4, EMC6, EMC7, EMC8, EMC9, EMD, EME1,
EME2, EMG1, EMG1-1, EMID1, EMILIN1, EMILIN2, EML1, EML2, EML2-AS1, EML3, EML4, EML4-AS1, EML5, EML6, EMP1, EMP2, EMP3, EMSY, EMSY-DT, EMX1, EN1, EN2, EN2-DT, ENAH, ENC1,
ENDOD1, ENDOG, ENDOV, ENGASE, ENHO, ENKD1, ENKUR, ENO1, ENO1-AS1, ENO3, ENO4, ENOPH1, ENOSF1, ENOX1, ENOX2, ENPP1, ENPP3, ENPP4, ENSA, ENSG00000004866, ENSG00000063587, ENSG00000064489, ENSG00000100101, ENSG00000103472, ENSG00000105793,
ENSG00000105889, ENSG00000111671, ENSG00000111780, ENSG00000111850, ENSG00000112541, ENSG00000115239, ENSG00000116957, ENSG00000119812, ENSG00000120341, ENSG00000120709, ENSG00000124224, ENSG00000124593, ENSG00000125695, ENSG00000130703, ENSG00000132204, ENSG00000133961, ENSG00000139323, ENSG00000140650, ENSG00000141858, ENSG00000141979, ENSG00000142539, ENSG00000144455, ENSG00000144785, ENSG00000145075, ENSG00000145391,
ENSG00000145979, ENSG00000148362, ENSG00000150526, ENSG00000151067, ENSG00000151327, ENSG00000152926, ENSG00000154874, ENSG00000156273, ENSG00000158169, ENSG00000158747, ENSG00000159216, ENSG00000159239, ENSG00000159247, ENSG00000159712, ENSG00000163156, ENSG00000163602, ENSG00000164053, ENSG00000165121, ENSG00000166272, ENSG00000166848, ENSG00000167774, ENSG00000167807, ENSG00000168852, ENSG00000169084, ENSG00000169093,
ENSG00000170089, ENSG00000170919, ENSG00000171570, ENSG00000172014, ENSG00000172974, ENSG00000174840, ENSG00000175170, ENSG00000176043, ENSG00000176124, ENSG00000176222, ENSG00000176700, ENSG00000176912, ENSG00000176933, ENSG00000177337, ENSG00000177418, ENSG00000177738, ENSG00000177822, ENSG00000178636, ENSG00000178734, ENSG00000178882, ENSG00000179342, ENSG00000179362, ENSG00000180015, ENSG00000180071, ENSG00000180385,
ENSG00000181135, ENSG00000181222, ENSG00000181741, ENSG00000182057, ENSG00000182257, ENSG00000182621, ENSG00000182912, ENSG00000183308, ENSG00000183514, ENSG00000184012, ENSG00000184068, ENSG00000184220, ENSG00000184414, ENSG00000185168, ENSG00000185960, ENSG00000186184, ENSG00000186301, ENSG00000186369, ENSG00000186448, ENSG00000186854, ENSG00000187762, ENSG00000188002, ENSG00000188185, ENSG00000188223, ENSG00000188365,
ENSG00000196096, ENSG00000196295, ENSG00000196605, ENSG00000196741, ENSG00000196826, ENSG00000196951, ENSG00000197099, ENSG00000197182, ENSG00000197376, ENSG00000197536, ENSG00000197582, ENSG00000197912, ENSG00000197943, ENSG00000198106, ENSG00000198211, ENSG00000198555, ENSG00000198948, ENSG00000200084, ENSG00000200091, ENSG00000200649, ENSG00000202093, ENSG00000203321, ENSG00000203441, ENSG00000203497, ENSG00000203546,
ENSG00000203706, ENSG00000203709, ENSG00000203761, ENSG00000203804, ENSG00000204055, ENSG00000204060, ENSG00000204422, ENSG00000204685, ENSG00000204709, ENSG00000204860, ENSG00000205452, ENSG00000205464, ENSG00000205534, ENSG00000205622, ENSG00000205625, ENSG00000205682, ENSG00000205794, ENSG00000206120, ENSG00000206145, ENSG00000206417, ENSG00000206828, ENSG00000211829, ENSG00000212127, ENSG00000212952, ENSG00000212978,
ENSG00000213036, ENSG00000213082, ENSG00000213122, ENSG00000213160, ENSG00000213201, ENSG00000213204, ENSG00000213228, ENSG00000213297, ENSG00000213543, ENSG00000213755, ENSG00000213888, ENSG00000213904, ENSG00000214077, ENSG00000214106, ENSG00000214189, ENSG00000214265, ENSG00000214289, ENSG00000214347, ENSG00000214369, ENSG00000214439, ENSG00000214465, ENSG00000214546, ENSG00000214559, ENSG00000214796, ENSG00000214826,
ENSG00000214900, ENSG00000214999, ENSG00000215006, ENSG00000215067, ENSG00000215105, ENSG00000215110, ENSG00000215146, ENSG00000215154, ENSG00000215156, ENSG00000215158, ENSG00000215237, ENSG00000215440, ENSG00000215447, ENSG00000215464, ENSG00000215483, ENSG00000215790, ENSG00000215838, ENSG00000215878, ENSG00000216324, ENSG00000216331, ENSG00000216378, ENSG00000216519, ENSG00000216775, ENSG00000216809, ENSG00000217372,
ENSG00000217643, ENSG00000217801, ENSG00000218018, ENSG00000218175, ENSG00000218226, ENSG00000218283, ENSG00000218586, ENSG00000218672, ENSG00000218757, ENSG00000219992, ENSG00000219993, ENSG00000220804, ENSG00000221031, ENSG00000221990, ENSG00000222448, ENSG00000223396, ENSG00000223398, ENSG00000223401, ENSG00000223419, ENSG00000223458, ENSG00000223473, ENSG00000223475, ENSG00000223478, ENSG00000223505, ENSG00000223508,
ENSG00000223509, ENSG00000223546, ENSG00000223559, ENSG00000223635, ENSG00000223653, ENSG00000223672, ENSG00000223725, ENSG00000223734, ENSG00000223745, ENSG00000223749, ENSG00000223768, ENSG00000223791, ENSG00000223797, ENSG00000223799, ENSG00000223825, ENSG00000223849, ENSG00000223935, ENSG00000223984, ENSG00000224032, ENSG00000224043, ENSG00000224063, ENSG00000224086, ENSG00000224093, ENSG00000224128, ENSG00000224157,
ENSG00000224167, ENSG00000224311, ENSG00000224358, ENSG00000224366, ENSG00000224418, ENSG00000224441, ENSG00000224467, ENSG00000224505, ENSG00000224579, ENSG00000224614, ENSG00000224616, ENSG00000224647, ENSG00000224666, ENSG00000224680, ENSG00000224786, ENSG00000224896, ENSG00000224897, ENSG00000224908, ENSG00000225039, ENSG00000225138, ENSG00000225173, ENSG00000225205, ENSG00000225216, ENSG00000225264, ENSG00000225293,
ENSG00000225302, ENSG00000225365, ENSG00000225386, ENSG00000225398, ENSG00000225401, ENSG00000225407, ENSG00000225422, ENSG00000225442, ENSG00000225446, ENSG00000225506, ENSG00000225510, ENSG00000225511, ENSG00000225642, ENSG00000225675, ENSG00000225727, ENSG00000225760, ENSG00000225806, ENSG00000225808, ENSG00000225813, ENSG00000225850, ENSG00000225864, ENSG00000225880, ENSG00000225914, ENSG00000225938, ENSG00000225969,
ENSG00000225975, ENSG00000225979, ENSG00000225981, ENSG00000226054, ENSG00000226067, ENSG00000226085, ENSG00000226133, ENSG00000226200, ENSG00000226239, ENSG00000226243, ENSG00000226314, ENSG00000226324, ENSG00000226352, ENSG00000226355, ENSG00000226386, ENSG00000226394, ENSG00000226419, ENSG00000226435, ENSG00000226510, ENSG00000226580, ENSG00000226644, ENSG00000226747, ENSG00000226756, ENSG00000226767, ENSG00000226783,
ENSG00000226803, ENSG00000226819, ENSG00000226853, ENSG00000226856, ENSG00000226864, ENSG00000226886, ENSG00000226912, ENSG00000226942, ENSG00000226944, ENSG00000226952, ENSG00000226954, ENSG00000226964, ENSG00000226965, ENSG00000227014, ENSG00000227036, ENSG00000227038, ENSG00000227110, ENSG00000227175, ENSG00000227195, ENSG00000227245, ENSG00000227295, ENSG00000227370, ENSG00000227397, ENSG00000227398, ENSG00000227438
